# metanephros parietal epithelium

Organism: Mus musculus
Source: Alliance of Genome Resources curated wild-type expression
Aspect: anatomical structure

Genes expressed here (1):
- Pcdhg: (TS27, immunohistochemistry) PMID:19956686

Further genes annotated to more specific terms (44):
- Sparc (secreted acidic cysteine rich glycoprotein)
- Stc2 (stanniocalcin 2)
- Limk1 (LIM domain kinase 1)
- Col4a5 (collagen, type IV, alpha 5)
- Prodh2 (proline dehydrogenase (oxidase) 2)
- Tmem100 (transmembrane protein 100)
- Pacsin2 (protein kinase C and casein kinase substrate in neurons 2)
- Cldn1 (claudin 1)
- Pax2 (paired box 2)
- Osr2 (odd-skipped related 2)
- Col18a1 (collagen, type XVIII, alpha 1)
- Podxl (podocalyxin-like)
- Lrp2 (low density lipoprotein receptor-related protein 2)
- Magi2 (membrane associated guanylate kinase, WW and PDZ domain containing 2)
- Cd83 (CD83 antigen)
- Ccdc198 (coiled-coil domain containing 198)
- Ar (androgen receptor)
- Tsc22d1 (TSC22 domain family, member 1)
- Tjp1 (tight junction protein 1)
- Cldn2 (claudin 2)
- Baz2a (bromodomain adjacent to zinc finger domain, 2A)
- Lamb1 (laminin B1)
- Sema5a (sema domain, seven thrombospondin repeats (type 1 and type 1-like), transmembrane domain (TM) and short cytoplasmic domain, (semaphorin) 5A)
- Vcan (versican)
- Pax8 (paired box 8)
- Wt1 (WT1 transcription factor)
- Cldn6 (claudin 6)
- Adgrg6 (adhesion G protein-coupled receptor G6)
- Slc25a5 (solute carrier family 25 (mitochondrial carrier, adenine nucleotide translocator), member 5)
- Adamts5 (ADAM metallopeptidase with thrombospondin type 1 motif 5)
- Eya4 (EYA transcriptional coactivator and phosphatase 4)
- Elavl1 (ELAV like RNA binding protein 1)
- Adamts1 (ADAM metallopeptidase with thrombospondin type 1 motif 1)
- Nek1 (NIMA (never in mitosis gene a)-related expressed kinase 1)
- Slit2 (slit guidance ligand 2)
- Ano1 (anoctamin 1, calcium activated chloride channel)
- Npr3 (natriuretic peptide receptor 3)
- Pkd1 (polycystin 1, transient receptor potential channel interacting)
- Tes (testin LIM domain protein)
- Egr1 (early growth response 1)
- Cyp1b1 (cytochrome P450, family 1, subfamily b, polypeptide 1)
- Sncaip (synuclein, alpha interacting protein (synphilin))
- Nphs2 (nephrosis 2, podocin)
- Cdkn1c (cyclin dependent kinase inhibitor 1C)

Identifier: EMAPA:35969
Parent terms: is a metanephros epithelium; part of metanephros
Child terms with annotated genes: parietal epithelium of s-shaped body (8); parietal epithelium of capillary loop renal corpuscle (24); parietal epithelium of maturing renal corpuscle (20); parietal epithelium of mature renal corpuscle (22)
